GABA receptor binding
Canis lupus familiaris, Gene Ontology annotations

Binding to a gamma-aminobutyric acid (GABA, 4-aminobutyrate) receptor.

Identifier: GO:0050811
Synonyms: 4-aminobutanoate receptor binding; 4-aminobutyrate receptor binding; gamma-aminobutyric acid receptor binding
Parent terms: is a signaling receptor binding
Aspect: molecular function
Evidence codes: IBA biological aspect of ancestor; IEA electronic annotation

Genes annotated directly (3):
- ERBB4 (erb-b2 receptor tyrosine kinase 4): enables, IEA
- PLCL2 (phospholipase C like 2): enables, IEA
- PPP2CA (protein phosphatase 2 catalytic subunit alpha): enables, IEA

Genes annotated directly: enables, IBA; IEA (6):
AKAP5, GABARAP, JAKMIP1, LHFPL4, TRAK1, TRAK2
